Organism: Mus musculus
Source: miEAA, miRTarBase mature

microRNAs (7):
mmu-miR-149-5p, mmu-miR-19b-3p, mmu-miR-301b-3p, mmu-miR-541-5p, mmu-miR-758-3p, mmu-miR-7b-5p, mmu-miR-9-5p

microRNA set: Srrm2
